Organism: Homo sapiens
Source: miEAA, NPInter mature

microRNAs (1):
hsa-miR-615-3p

microRNA set: FOXO4
